Organism: Homo sapiens
Source: GenCC gene-disease validity submissions

Genes (1):
- BFSP1 (beaded filament structural protein 1): moderate (semidominant, Ambry Genetics); limited (autosomal recessive, Ambry Genetics); strong (autosomal recessive, Labcorp Genetics (formerly Invitae)) PMID:12454043 PMID:14638724; strong (autosomal dominant, Labcorp Genetics (formerly Invitae)) PMID:17225135 PMID:24379646; 3 more

Disease: cataract 33
Identifier: MONDO:0012665
